Organism: Mus musculus
Source: miEAA, GO Annotations indirect mature

microRNAs (100):
mmu-miR-3108-5p, mmu-miR-125a-3p, mmu-miR-203-3p, mmu-miR-297a-5p, mmu-miR-3474, mmu-miR-294-3p, mmu-miR-340-5p, mmu-miR-3061-3p, mmu-miR-1929-5p, mmu-miR-466c-3p, mmu-miR-344c-3p, mmu-miR-10a-5p, mmu-miR-669a-3-3p, mmu-miR-466k, mmu-miR-216a-5p, mmu-miR-1894-5p, mmu-miR-142a-3p, mmu-miR-692, mmu-miR-466m-3p, mmu-miR-292a-5p, mmu-miR-709, mmu-miR-302d-3p, mmu-miR-24-3p, mmu-miR-1191a, mmu-miR-876-5p,
mmu-miR-1981-5p, mmu-miR-212-3p, mmu-miR-7b-5p, mmu-miR-466p-3p, mmu-miR-344d-3p, mmu-miR-20a-5p, mmu-miR-2136, mmu-miR-1938, mmu-miR-376a-3p, mmu-miR-743a-3p, mmu-miR-150-5p, mmu-miR-3961, mmu-miR-743b-3p, mmu-miR-377-3p, mmu-miR-1192, mmu-miR-694, mmu-miR-466i-5p, mmu-miR-3470a, mmu-miR-1b-5p, mmu-miR-5125, mmu-miR-3110-5p, mmu-miR-302b-3p, mmu-miR-3072-3p, mmu-miR-3082-5p, mmu-miR-1b-3p,
mmu-miR-10b-5p, mmu-miR-706, mmu-miR-290a-5p, mmu-miR-466o-3p, mmu-miR-335-3p, mmu-miR-298-5p, mmu-miR-466f-3p, mmu-miR-291a-3p, mmu-miR-17-5p, mmu-miR-466d-5p, mmu-miR-3113-5p, mmu-miR-30e-5p, mmu-miR-5135, mmu-miR-329-3p, mmu-miR-759, mmu-miR-26a-5p, mmu-miR-34a-5p, mmu-miR-1971, mmu-miR-3089-5p, mmu-miR-216b-5p, mmu-miR-362-3p, mmu-miR-92a-3p, mmu-miR-124-3p, mmu-miR-5127, mmu-miR-669a-3p,
mmu-miR-590-3p, mmu-miR-1199-5p, mmu-miR-132-3p, mmu-miR-344-3p, mmu-miR-1197-3p, mmu-miR-1195, mmu-miR-669o-3p, mmu-miR-466b-3p, mmu-miR-466i-3p, mmu-miR-1936, mmu-miR-704, mmu-miR-3062-5p, mmu-miR-1948-3p, mmu-miR-342-3p, mmu-miR-495-3p, mmu-miR-223-3p, mmu-miR-339-5p, mmu-miR-105, mmu-miR-302a-3p, mmu-miR-410-3p, mmu-miR-541-5p, mmu-miR-295-3p, mmu-miR-344e-3p, mmu-miR-466l-5p, mmu-miR-7a-5p

microRNA set: damaged DNA binding (GO:0003684)
